Gene list: Arachnoiditis
Species: Homo sapiens
Database: Harmonizome dataset DISEASES Text-mining Gene-Disease Association Evidence Scores 2025
Set type: disease
Association: gene-disease associations from automated text-mining of biomedical literature
Measurement: association by text-mining

Genes (35):
CRP GFAP CD4 POMC IFNG MBP TAC1 SERP1 TNF IL6 CWH43 NEFL IL1B PLAT BMP2 TGFB1 ALB CD68 MOG LTA4H IL2 ADA UNC13D CCL2 CARD9
CD8A IL10 ANO9 TFG IL1A RANBP1 ACE DHFR2 CXCL8 AQP1
